Organism: Homo sapiens
Source: Gene Ontology annotations
Aspect: cellular component
Evidence codes: IBA biological aspect of ancestor; IEA electronic annotation; IPI physical interaction

Genes annotated directly (29):
- AQR (aquarius intron-binding spliceosomal factor): part of, IPI PMID:30728453
- BCAS2 (BCAS2 pre-mRNA processing factor): part of, IPI PMID:30728453
- BUD31 (BUD31 spliceosome associated protein): part of, IPI PMID:30728453
- CDC40 (cell division cycle 40): part of, IPI PMID:30728453
- CDC5L (cell division cycle 5 like): part of, IPI PMID:30728453
- CRNKL1 (crooked neck pre-mRNA splicing factor 1): part of, IPI PMID:30728453; IBA
- CWC15 (CWC15 spliceosome associated protein): part of, IPI PMID:30728453
- CWF19L2 (CWF19 like cell cycle control factor 2): part of, IPI PMID:30728453; IBA
- DHX15 (DEAH-box helicase 15): part of, IPI PMID:30728453
- EFTUD2 (elongation factor Tu GTP binding domain containing 2): part of, IPI PMID:30728453
- PLRG1 (pleiotropic regulator 1): part of, IPI PMID:30728453
- PPIE (peptidylprolyl isomerase E): part of, IPI PMID:30728453
- PPIL1 (peptidylprolyl isomerase like 1): part of, IPI PMID:30728453
- PRPF19 (pre-mRNA processing factor 19): part of, IPI PMID:30728453
- PRPF8 (pre-mRNA processing factor 8): part of, IPI PMID:30728453
- RBM22 (RNA binding motif protein 22): part of, IPI PMID:30728453
- SNRNP40 (small nuclear ribonucleoprotein U5 subunit 40): part of, IPI PMID:30728453; IEA
- SNRPA1 (small nuclear ribonucleoprotein polypeptide A'): part of, IPI PMID:30728453
- SNRPB (small nuclear ribonucleoprotein polypeptides B and B1): part of, IPI PMID:30728453
- SNRPB2 (small nuclear ribonucleoprotein polypeptide B2): part of, IPI PMID:30728453
- SNRPD1 (small nuclear ribonucleoprotein D1 polypeptide): part of, IPI PMID:30728453
- SNRPD2 (small nuclear ribonucleoprotein D2 polypeptide): part of, IPI PMID:30728453
- SNRPD3 (small nuclear ribonucleoprotein D3 polypeptide): part of, IPI PMID:30728453
- SNRPE (small nuclear ribonucleoprotein polypeptide E): part of, IPI PMID:30728453
- SNRPF (small nuclear ribonucleoprotein polypeptide F): part of, IPI PMID:30728453; IEA
- SNRPG (small nuclear ribonucleoprotein polypeptide G): part of, IPI PMID:30728453
- SNW1 (SNW domain containing 1): part of, IPI PMID:30728453
- SYF2 (SYF2 pre-mRNA splicing factor): part of, IPI PMID:30728453; IBA
- XAB2 (XPA binding protein 2): part of, IPI PMID:30728453; IBA

Genes annotated directly: part of, IBA (5):
- CCDC12 (coiled-coil domain containing 12)
- CWF19L1 (CWF19 like cell cycle control factor 1)
- ISY1 (ISY1 spliceosome associated protein)
- SDE2 (spliceosome associated SDE2)
- YJU2B (YJU2 splicing factor homolog B)

Further genes annotated to more specific terms (2):
TFIP11, GCFC2

GO term: post-mRNA release spliceosomal complex
A spliceosomal complex that is formed following the release of the spliced product from the post-spliceosomal complex and contains the excised intron and three snRNPs, either U2 or U12, U5, and either U6 or U6atac.
Identifier: GO:0071014
Parent terms: is a spliceosomal complex
Child terms with annotated genes: U2-type post-mRNA release spliceosomal complex (3)
